GO term: positive regulation of eosinophil chemotaxis
Species: Mus musculus
Database: Gene Ontology annotations
Description: Any process that activates or increases the frequency, rate or extent of eosinophil chemotaxis.
Identifier: GO:2000424
Parent terms: is a positive regulation of granulocyte chemotaxis; is a positive regulation of eosinophil migration; is a regulation of eosinophil chemotaxis
Regulates: positively regulates eosinophil chemotaxis
Aspect: biological process
Evidence codes: IEA electronic annotation; ISO sequence orthology

Genes annotated directly (2):
- Il4 (interleukin 4): involved in, ISO
- Dapk2 (death-associated protein kinase 2): involved in, IEA; ISO
